Organism: Drosophila melanogaster
Source: FlyEnrichr library GO Biological Process GeneRIF
Set type: genes linked to the term through PubMed papers that mention both

Genes (16):
EcR Obp69a Hr51 Atg7 chinmo Atg5 tkv trr mTor Esyt2 Arc1 Acam Nlg4 Gug mir-34 G9a

Gene list: regulation of neuron remodeling (GO:1904799)
